Structure: fan-shaped body layer 7
Species: Drosophila melanogaster
Database: Alliance of Genome Resources curated wild-type expression
Description: Seventh-most ventral layer of the fan-shaped body.
Identifier: FBbt:00110655
Synonyms: fan shaped body layer 7
Parent terms: is a fan-shaped body layer; part of adult dorsal fan-shaped body

Genes expressed here (1):
- gce (germ cell-expressed bHLH-PAS): (adult stage, in situ reporter) PMID:28522854
